SNRPB (Homo sapiens): relations recorded in MSigDB transcription factor motif sets

SNRPB has its expression controlled by ELK1; ETS1; ETV7.